cysteine-type endopeptidase activity
Candidozyma auris, Gene Ontology annotations

Catalysis of the hydrolysis of internal, alpha-peptide bonds in a polypeptide chain by a mechanism in which the sulfhydryl group of a cysteine residue at the active center acts as a nucleophile.

Identifier: GO:0004197
Synonyms: thiol endopeptidase activity
Parent terms: is a endopeptidase activity; is a cysteine-type peptidase activity
Child terms with annotated genes: calcium-dependent cysteine-type endopeptidase activity (2)
Aspect: molecular function
Evidence codes: IEA electronic annotation

Genes annotated directly: enables, IEA (5):
- B9J08_001955
- CJI97_000889
- CJI97_002140
- CJI97_003033
- CJI97_003229

Further genes annotated to more specific terms (2):
- B9J08_004329
- CJI97_004392
